# PMC9170821-JCMM-26-3183-s001.xlsx-Macro DAPI ERG VaDadj Vs NC-Gene ERG

Organism: Homo sapiens
Source: Enrichr library Rummagene transcription factors
Set type: gene sets mined from supplementary tables of open-access papers
Resource: https://rummagene.com/

Genes (282):
ABCC4 ABHD3 ACSL1 ACTR3 ADGRB3 AGAP1 AHSA1 ANK2 ANKMY1 ANKS1B AOPEP AP3B1 APBB1IP ARHGAP22 ARHGEF1 ARID5B ARMH3 ARRDC5 ASCC3 ATP8B4 BAG3 BBS9 BCL2L1 BCL9L BMPR2
BTBD9 BTG1 C3 CACNA1A CACNA1D CACYBP CADM2 CAMK1D CAMK4 CCNH CD226 CDK19 CEMIP2 CEP112 CERCAM CHD9 CHORDC1 CHSY3 CNOT6L COMMD10 CPQ CTNNA3 CX3CR1 CXCR4 CYFIP1
CYRIA DDX5 DIS3L2 DLEU7 DLG2 DNAJA1 DNAJA4 DNAJB6 DNM2 DNM3 DNMT1 DOCK3 DPYSL2 DSCAM DST DUSP2 EDIL3 EHMT1 ELOVL5 ERICH1 ERN1 FAM168A FBXL17 FKBP4 FMNL3
FNDC3B FOXP1 FRMD5 FTL FYN GAREM1 GLDN H2AC4 H2AC8 HIP1 HIVEP3 HSP90AB1 HSP90AB3P HSPB1 HSPD1 HSPH1 IL1RAPL1 INO80D ITFG1 ITGAL JAZF1 KAZN KCNIP1 KCNQ3 KIAA1671
LEF1 LEPROTL1 LHFPL2 LINGO1 LMF1 LPAR1 LPCAT2 LRBA LRRK1 LY86 MACF1 MAGI1 MAGI2 MAP4 MAP7 MCF2L ME1 MRPL18 MT-CO2 MT-CO3 MT-CYB MT-ND3 MT-ND4 MTHFD1L MXI1
MYO1F MYO5A MYO9B NAA50 NABP1 NAIP NAMPT NAV3 NCALD NCAM1 NCAM2 NCKAP5 NFATC2 NKAIN2 NLRC3 NPAS3 NRXN3 NSD1 NTM OSBPL1A OXR1 P2RY12 PALD1 PAPOLA PARP8
PCCA PCDH9 PCNX1 PDCD4 PDE3B PDSS2 PER1 PGK1 PLCL1 PLEC PLP1 PNRC1 PPP1R16B PPP1R2 PPP1R2B PPP1R2P1 PPP2R2B PPP2R5C PPP6R2 PREX1 PRKCA PRKN PRR14L PRUNE2 PTGDR
PTGES3 PTPRD RAP1GAP2 RASGEF1B RASGEF1C RASSF1 RASSF8 RBFOX1 RBM6 RGS3 RGS9 RHOQ RNF144B RNF213 RNF220 RPL11 RPL13 RPL18 RPL28 RPLP0 RPLP0P6 RPLP1 RPS16 RPS19 RPS2
RPS3 RPS4X RPTOR RRAS2 RTTN SAMD12 SAMHD1 SAMSN1 SARAF SCFD2 SERF2 SERPINH1 SESN3 SETX SGK1 SH2D3C SH3BGRL SH3RF3 SHLD2 SHTN1 SIPA1L3 SLC24A2 SLC25A13 SLC26A3 SLC2A5
SLC38A1 SLC38A2 SLC39A11 SLC44A1 SLCO2B1 SMAP2 SMCHD1 SMYD3 SNAP23 SNTB1 SOCS6 SOD1 SP100 SPATA6 SPOCK1 SPOCK3 SPRED1 SPTLC2 SRGAP3 ST13 ST13P4 ST13P5 ST18 ST6GAL1 STK10
STX8 SUCLG2 SUMF1 SYNDIG1 TAF7 TANC1 TBC1D12 TBCK TCP1 TET1 TGFBR1 TIAM1 TJP1 TLN2 TMEM117 TMEM144 TNFAIP3 TNFRSF1B TNRC18 TPT1 TPT1P8 TRA2B TRAPPC9 TTC28 TTLL7
TXNIP UBE2B VRK2 WDFY2 ZFYVE28 ZNF148 ZNF609

Study: PMC9170821
